protruding vulva (part 2 of 2)
Caenorhabditis elegans, WormBase phenotype annotations

Animals undergo incomplete vulval morphogenesis, resulting in the formation of a single protrusion at the site of the vulva.

Identifier: WBPhenotype:0000697
Parent terms: is a vulva morphology variant

Genes whose perturbation gives this phenotype, continued:
- cbp-3: (RNAi) WBPaper00029258
- K09E4.1: (RNAi) WBPaper00024497; (RNAi) WBPaper00029258
- nst-1 (Guanine nucleotide-binding protein-like 3 homolog): (RNAi) WBPaper00024497
- ints-5: (RNAi) WBPaper00029258
- clpp-1: (RNAi) WBPaper00006395
- zyg-1: (allele) WBPaper00003120
- F31F4.1 (Nucleotide-diphospho-sugar transferase domain-containing protein): (RNAi) WBPaper00005654; (RNAi) WBPaper00006395
- rsa-2: (RNAi) WBPaper00006395
- dli-1: (RNAi) WBPaper00005654; (RNAi) WBPaper00006395
- rpl-11.1: (RNAi) WBPaper00006395
- air-2: (RNAi) WBPaper00024497
- pvl-4: (allele) WBPaper00004408
- mcm-6: (RNAi) WBPaper00031057
- ZK686.1: (RNAi) WBPaper00006395
- apc-1 (Anaphase-promoting complex subunit 1): (RNAi) WBPaper00006395
- prp-4: (RNAi) WBPaper00004402; (RNAi) WBPaper00024497; (RNAi) WBPaper00029258
- rbd-1: (RNAi) WBPaper00006468
- cogc-1: (RNAi) WBPaper00006395
- prpf-4: (RNAi) WBPaper00029258
- unc-32: (RNAi) WBPaper00005654; (RNAi) WBPaper00040284
- sel-9: (RNAi) WBPaper00006395
- hinf-1: (RNAi) WBPaper00029258
- rpb-12: (RNAi) WBPaper00029258
- dpy-17: (RNAi) WBPaper00006395
- kbp-4: (RNAi) WBPaper00029258
- ntl-2.1: (RNAi) WBPaper00029258
- dut-1: (RNAi) WBPaper00035564
- pkc-3: (RNAi) WBPaper00005654
- rsp-6: (RNAi) WBPaper00004261
- mrps-30: (RNAi) WBPaper00024497
- W05F2.3: (RNAi) WBPaper00029258
- cdk-12: (RNAi) WBPaper00029258
- cpsf-2: (RNAi) WBPaper00024497
- ppfr-4: (RNAi) WBPaper00029258
- sas-6: (RNAi) WBPaper00006395
- rsa-1: (RNAi) WBPaper00006395
- dnj-13: (RNAi) WBPaper00029258
- ulp-4: (allele) WB:WBVar00250579
- cct-8 (CCT-theta;T-complex protein 1 subunit theta): (RNAi) WBPaper00006395
- ham-3 (SWI/SNF chromatin-remodeling accessory subunit 1): (allele) WBPaper00049018; (RNAi) WBPaper00006395; (RNAi) WBPaper00024320; 1 more
- cct-5: (RNAi) WBPaper00005654
- H20J04.4: (RNAi) WBPaper00031057
- lin-13: (RNAi) WBPaper00004202
- unc-73: (RNAi) WBPaper00006395
- nol-56 (Nucleolar protein 56): (RNAi) WBPaper00024497
- adsl-1: (allele) WB:WBVar00252038; (RNAi) WBPaper00004402; (RNAi) WBPaper00006395; 1 more
- T26G10.1: (RNAi) WBPaper00005654; (RNAi) WBPaper00024497
- Y95D11A.1 (Large ribosomal subunit protein mL52): (RNAi) WBPaper00029258
- F31C3.6: (RNAi) WBPaper00006395
- cfim-1 (Cleavage and polyadenylation specificity factor subunit 5): (RNAi) WBPaper00029258
- C09F5.1: (RNAi) WBPaper00024497
- his-66: (RNAi) WBPaper00006395; (RNAi) WBPaper00029258
- rsp-5 (putative splicing factor, arginine/serine-rich 5): (RNAi) WBPaper00004261
- rack-1 (Small ribosomal subunit protein RACK1): (RNAi) WBPaper00031019
- cya-1: (RNAi) WBPaper00024497
- mix-1: (RNAi) WBPaper00037678
- atp-5: (RNAi) WBPaper00029258
- mdt-6: (allele) WBPaper00004853; (RNAi) WBPaper00004853
- ddx-46: (RNAi) WBPaper00006395; (RNAi) WBPaper00029258
- hbl-1: (RNAi) WBPaper00005654; (RNAi) WBPaper00006395; (RNAi) WBPaper00003392; 2 more
- hmg-4: (RNAi) WBPaper00024497
- taf-1: (RNAi) WBPaper00006395; (RNAi) WBPaper00029258
- lsy-22: (allele) WBPaper00036225
- sdc-2: (RNAi) WBPaper00006395
- prp-19 (Pre-mRNA-processing factor 19): (RNAi) WBPaper00005654; (RNAi) WBPaper00024497; (RNAi) WBPaper00029258
- nud-1: (RNAi) WBPaper00006395
- sams-5: (RNAi) WBPaper00029258
- pmk-2: (RNAi) WBPaper00029258
- sbp-1: (RNAi) WBPaper00029258
- his-48: (RNAi) WBPaper00006395
- pri-2 (DNA primase large subunit): (RNAi) WBPaper00004402; (RNAi) WBPaper00024497
- pash-1: (RNAi) WBPaper00024573
- rpoa-49: (RNAi) WBPaper00006395
- K09H9.11: (RNAi) WBPaper00031057
- mrpl-32: (RNAi) WBPaper00029258
- ruvb-2: (RNAi) WBPaper00024497; (RNAi) WBPaper00031057
- cid-1: (allele) WBPaper00039858
- C43E11.9: (RNAi) WBPaper00024497
- tcl-2: (allele) WBPaper00005832; (RNAi) WBPaper00005832
- dcaf-1: (RNAi) WBPaper00006395
- bus-8B: (RNAi) WBPaper00006395
- mdt-10: (RNAi) WBPaper00029258
- C23H3.5: (RNAi) WBPaper00006395
- F10C1.t2: (RNAi) WBPaper00006395
- Y69A2AR.t2: (RNAi) WBPaper00006395
- lin-14: (RNAi) WBPaper00005654; (RNAi) WBPaper00006395; (RNAi) WBPaper00026707
- zfh-2: (RNAi) WBPaper00006395
- nekl-3: (RNAi) WBPaper00006395
- ttc-4: (RNAi) WBPaper00006395
- pold-2: (RNAi) WBPaper00006395
- nuo-6: (RNAi) WBPaper00029258
- chtl-1: (RNAi) WBPaper00029258
- Y57A10A.27 (Armadillo repeat-containing protein 4): (RNAi) WBPaper00029258
- emb-27: (RNAi) WBPaper00005654
- psf-2: (RNAi) WBPaper00006395
- egl-13: (allele) WBPaper00003386; (RNAi) WBPaper00006395; (RNAi) WBPaper00040284
- wdr-12: (RNAi) WBPaper00024497
- plk-1 (Serine/threonine-protein kinase plk-1): (RNAi) WBPaper00005654; (RNAi) WBPaper00024497
- mac-1: (RNAi) WBPaper00003523
- cct-1: (RNAi) WBPaper00005654
- nobh-1: (RNAi) WBPaper00006395
- eif-4A3: (RNAi) WBPaper00029258
- K10G9.2: (RNAi) WBPaper00006395
- his-62: (RNAi) WBPaper00029258
- hsp-90: (RNAi) WBPaper00034672; (RNAi) WBPaper00055030
- sds-22: (RNAi) WBPaper00005599; (RNAi) WBPaper00006395
- cogc-4: (RNAi) WBPaper00006395
- lsy-2: (RNAi) WBPaper00006395
- K03B4.1: (RNAi) WBPaper00029258
- ssl-1: (RNAi) WBPaper00031057
- srf-4: (allele) WBPaper00001576
- cogc-2: (RNAi) WBPaper00024497
- Y41D4B.11: (RNAi) WBPaper00006395
- pad-1: (RNAi) WBPaper00029258
- wrn-1: (RNAi) WBPaper00024206
- let-420: (allele) WBPaper00001474
- npr-3: (RNAi) WBPaper00029258
- mdt-28: (RNAi) WBPaper00005654; (RNAi) WBPaper00006395
- Y59A8A.8: (RNAi) WBPaper00029258
- C18A3.3 (putative rRNA-processing protein EBP2 homolog): (RNAi) WBPaper00024497
- D1054.3: (allele) WB:WBVar00249422
- hlh-28: (RNAi) WBPaper00029063
- byn-1: (RNAi) WBPaper00005654; (RNAi) WBPaper00024497; (RNAi) WBPaper00036429
- F29A7.6: (RNAi) WBPaper00005654
- cyk-1 (WAPL domain-containing protein): (allele) WBPaper00041258; (RNAi) WBPaper00029258; (RNAi) WBPaper00041258
- hcp-3: (RNAi) WBPaper00029258
- gld-4: (RNAi) WBPaper00006395
- ndub-7: (RNAi) WBPaper00029258
- ndub-3: (RNAi) WBPaper00029258
- acn-1: (RNAi) WBPaper00006295
- uba-2: (RNAi) WBPaper00004402; (RNAi) WBPaper00006395; (RNAi) WBPaper00032251
- pole-2: (RNAi) WBPaper00006395; (RNAi) WBPaper00024497; (RNAi) WBPaper00029258
- mrpl-50: (RNAi) WBPaper00031019
- C36E8.4 (SH3 domain-containing protein): (RNAi) WBPaper00036429
- F28D1.13: (RNAi) WBPaper00005654
- pax-3: (RNAi) WBPaper00005654; (RNAi) WBPaper00006395
- ngp-1: (RNAi) WBPaper00024497
- abcf-1: (RNAi) WBPaper00024497
- grdn-1: (RNAi) WBPaper00005654
- cox-6C: (RNAi) WBPaper00029258
- bir-1: (RNAi) WBPaper00005853
- Y92C3B.4: (RNAi) WBPaper00024497; (RNAi) WBPaper00029258
- gon-2: (RNAi) WBPaper00006395
- F54C9.9: (RNAi) WBPaper00005654; (RNAi) WBPaper00029258
- mcm-3: (RNAi) WBPaper00024497
- cct-2: (RNAi) WBPaper00005654; (RNAi) WBPaper00024497; (RNAi) WBPaper00031019
- ash-2: (RNAi) WBPaper00029258
- stu-12: (allele) WBPaper00003120
- fos-1: (RNAi) WBPaper00005654; (RNAi) WBPaper00006395; (RNAi) WBPaper00024497
- Y75B8A.7: (RNAi) WBPaper00024497
- mcm-2: (RNAi) WBPaper00024497; (RNAi) WBPaper00031057
- abc-1: (allele) WBPaper00003120
- rpb-8: (RNAi) WBPaper00005654; (RNAi) WBPaper00029258
- pole-1: (RNAi) WBPaper00006395
- pfd-5 (putative prefoldin subunit 5): (RNAi) WBPaper00006395
- his-5 (Histone H4): (RNAi) WBPaper00006395; (RNAi) WBPaper00029258
- hcp-6 (Condensin-2 complex subunit hcp-6): (RNAi) WBPaper00029258
- rnp-4: (RNAi) WBPaper00005654; (RNAi) WBPaper00029258
- F27C1.4: (RNAi) WBPaper00024497
- nhr-67: (allele) WBPaper00039839; (RNAi) WBPaper00006395; (RNAi) WBPaper00006412; 1 more
- smg-5: (allele) WB:WBVar00241391
- timm-17B.1: (RNAi) WBPaper00024497
- sys-1: (RNAi) WBPaper00004402; (RNAi) WBPaper00006395; (RNAi) WBPaper00040190
- egl-15: (RNAi) WBPaper00006395
- E02H1.1: (RNAi) WBPaper00029258
- rps-3A: (RNAi) WBPaper00005654
- adr-1: (allele) WB:WBVar00249700
- eef-2: (RNAi) WBPaper00004402
- pha-1: (RNAi) WBPaper00029258
- smg-7: (allele) WB:WBVar00241447
- sap-49: (RNAi) WBPaper00005654; (RNAi) WBPaper00029258
- swd-2.2: (RNAi) WBPaper00006395; (RNAi) WBPaper00029258
- nduf-7: (RNAi) WBPaper00029258
- cdc-48.3: (allele) WB:WBVar00251370
- fzy-1: (RNAi) WBPaper00006395
- ins-17: (RNAi) WBPaper00005654
- let-70: (RNAi) WBPaper00005654; (RNAi) WBPaper00029258
- ZK1128.3: (RNAi) WBPaper00005654
- act-1: (RNAi) WBPaper00024320
- cct-7: (RNAi) WBPaper00024497
- mab-10: (allele) WB:WBVar00143858; (allele) WB:WBVar00251374
- Y56A3A.6: (RNAi) WBPaper00024497
- mir-8205: (RNAi) WBPaper00029258
- kdin-1: (RNAi) WBPaper00005654; (RNAi) WBPaper00024370
- capg-1: (allele) WB:WBVar00250506; (RNAi) WBPaper00029258
- glb-4: (RNAi) WBPaper00006395
- tln-1: (RNAi) WBPaper00006395
- eff-1: (allele) WBPaper00005122; (RNAi) WBPaper00006395
- mat-3: (RNAi) WBPaper00006395; (RNAi) WBPaper00029258
- W05F2.4: (RNAi) WBPaper00029258
- ubc-9: (RNAi) WBPaper00005654; (RNAi) WBPaper00006395; (RNAi) WBPaper00024497; 1 more
- let-355: (RNAi) WBPaper00006395; (RNAi) WBPaper00031057
- smo-1: (RNAi) WBPaper00004402; (RNAi) WBPaper00006395; (RNAi) WBPaper00025140
- rsp-8: (RNAi) WBPaper00029258
- emb-1: (allele) WBPaper00039858
- swsn-2.2: (RNAi) WBPaper00024320
- swsn-6: (RNAi) WBPaper00024320
- snfc-5: (RNAi) WBPaper00024320
- psf-3: (RNAi) WBPaper00006395
- vha-5: (RNAi) WBPaper00024497
- act-3: (RNAi) WBPaper00024320
- Y43F4B.11: (RNAi) WBPaper00029258
- ctf-8: (RNAi) WBPaper00035325
- hlh-4: (RNAi) WBPaper00006395
- orc-5: (RNAi) WBPaper00004651; (RNAi) WBPaper00005654
- enol-1: (RNAi) WBPaper00031019
- eif-3.D: (RNAi) WBPaper00024497
- mcm-7: (RNAi) WBPaper00024497; (RNAi) WBPaper00029258
- sin-3: (allele) WB:WBVar00250282
- prp-8: (allele) WBPaper00032287; (RNAi) WBPaper00005654
- htz-1: (RNAi) WBPaper00029258
- mom-1: (allele) WBPaper00002870
- wdr-62: (RNAi) WBPaper00006395
- swsn-4: (allele) WBPaper00004350; (RNAi) WBPaper00031057
- klp-19: (RNAi) WBPaper00029258
- cyk-4: (RNAi) WBPaper00024497; (RNAi) WBPaper00029258
- ZK1127.5: (RNAi) WBPaper00005599; (RNAi) WBPaper00036429
- C26B9.3: (RNAi) WBPaper00006395
- C15C6.3 (YTH domain-containing protein): (RNAi) WBPaper00006395
- cogc-3: (RNAi) WBPaper00004402
- T23D8.3: (RNAi) WBPaper00029258
- ZK1248.11: (RNAi) WBPaper00029258
- F54C9.12: (RNAi) WBPaper00024497
- F55F8.2 (ATP-dependent RNA helicase): (RNAi) WBPaper00031057
- mpk-1: (RNAi) WBPaper00024497; (RNAi) WBPaper00029258; (RNAi) WBPaper00031318
- Y49E10.21: (RNAi) WBPaper00006395
- swsn-3: (RNAi) WBPaper00006395; (RNAi) WBPaper00024320
- C15H7.4: (RNAi) WBPaper00024497
- psf-1: (RNAi) WBPaper00006395
- ser-3: (RNAi) WBPaper00029258
- pop-1: (allele) WBPaper00005116; (RNAi) WBPaper00024497; (RNAi) WBPaper00029258; 2 more
- smk-1: (RNAi) WBPaper00005654; (RNAi) WBPaper00006395
- bud-13: (RNAi) WBPaper00029258
- rnr-1: (RNAi) WBPaper00024497; (RNAi) WBPaper00029258; (RNAi) WBPaper00032112
- col-14 (Cuticle collagen 14;Nematode cuticle collagen N-terminal domain-containing protein): (RNAi) WBPaper00006395
- sld-2: (RNAi) WBPaper00029258
- sdz-30: (RNAi) WBPaper00006395
- unc-105 (Degenerin-like protein unc-105): (RNAi) WBPaper00040284
- C53H9.2: (RNAi) WBPaper00024497
- C07H6.10: (RNAi) WBPaper00005654
- let-754: (RNAi) WBPaper00029258
- gtf-2F1: (RNAi) WBPaper00029258
- skp-1: (RNAi) WBPaper00005345
- Y51H7BR.t1: (RNAi) WBPaper00006395
- hmg-1.2 (High mobility group protein 1.2): (allele) WBPaper00003453; (RNAi) WBPaper00006395
- alg-1 (Protein argonaute-1): (RNAi) WBPaper00005654
- nxt-1: (RNAi) WBPaper00004402
- let-418: (allele) WBPaper00001474; (RNAi) WBPaper00031057
- arf-5: (RNAi) WBPaper00029258
- cye-1: (allele) WBPaper00004382; (allele) WBPaper00038281; (RNAi) WBPaper00006395
- usp-48: (RNAi) WBPaper00006395
- F07E5.5: (RNAi) WBPaper00006395; (RNAi) WBPaper00036429
- K07C5.18: (RNAi) WBPaper00024497
- F56B3.4 (RNA polymerase II-associated protein 1 N-terminal domain-containing protein;RPAP1_N domain-containing protein): (RNAi) WBPaper00006395
- bed-3: (allele) WBPaper00035599
- repo-1: (RNAi) WBPaper00029258
- act-2 (Actin-2): (RNAi) WBPaper00024497; (RNAi) WBPaper00024320
- K09H9.7: (RNAi) WBPaper00031057
- tag-267: (RNAi) WBPaper00029258
- par-2: (RNAi) WBPaper00005654
- him-1: (RNAi) WBPaper00006395; (RNAi) WBPaper00035325
- dcn-1: (RNAi) WBPaper00006395; (RNAi) WBPaper00029258
- D1054.17 (ncRNA): (allele) WB:WBVar00249422
- knl-1: (RNAi) WBPaper00005654; (RNAi) WBPaper00024497
- osm-7: (RNAi) WBPaper00024497
- E04F6.4: (RNAi) WBPaper00029258
- met-2: (RNAi) WBPaper00004651
- nop-1: (RNAi) WBPaper00024497
- F56F11.4: (RNAi) WBPaper00029258
- vps-37: (RNAi) WBPaper00029258
- arch-1: (RNAi) WBPaper00024497
- let-49: (RNAi) WBPaper00006395
- T23G5.7: (RNAi) WBPaper00024497; (RNAi) WBPaper00029258
- ZK686.6: (RNAi) WBPaper00006395
- hsp-110 (Heat shock protein 110): (RNAi) WBPaper00006395
- npp-8: (RNAi) WBPaper00005654
- orc-2 (Origin recognition complex subunit 2): (RNAi) WBPaper00004651; (RNAi) WBPaper00006395; (RNAi) WBPaper00024497
- ccnk-1: (RNAi) WBPaper00006395
- his-61: (RNAi) WBPaper00029258
- rfc-3: (RNAi) WBPaper00006395
- vab-19: (RNAi) WBPaper00006395
- mdf-2: (RNAi) WBPaper00006395
- mog-4: (RNAi) WBPaper00024497; (RNAi) WBPaper00029258
- R53.4: (RNAi) WBPaper00024497
- cbp-1: (allele) WBPaper00026863
- ctf-4: (RNAi) WBPaper00035325
- hel-1: (RNAi) WBPaper00031057
- nep-16 (Peptidase M13 N-terminal domain-containing protein): (RNAi) WBPaper00029258
- his-28: (RNAi) WBPaper00006395
- T10B5.3: (RNAi) WBPaper00006395; (RNAi) WBPaper00029258
- xpo-2: (RNAi) WBPaper00004402
- cbp-2: (RNAi) WBPaper00029258
- scc-3: (RNAi) WBPaper00024497; (RNAi) WBPaper00006112
- sep-1 (Separin homolog sep-1): (RNAi) WBPaper00006395
- let-765: (RNAi) WBPaper00006395; (RNAi) WBPaper00024497; (RNAi) WBPaper00031057
- Y51H7C.9: (RNAi) WBPaper00006395
- cam-1: (RNAi) WBPaper00005654
- pno-1: (RNAi) WBPaper00024497
- ned-8: (RNAi) WBPaper00006395
- spe-26: (RNAi) WBPaper00029258
- rba-1: (RNAi) WBPaper00004402
- rae-1: (RNAi) WBPaper00004402; (RNAi) WBPaper00006395; (RNAi) WBPaper00024497
- lev-11: (RNAi) WBPaper00004944
- sna-2: (RNAi) WBPaper00029258
- ula-1 (NEDD8-activating enzyme E1 regulatory subunit): (RNAi) WBPaper00005654; (RNAi) WBPaper00006395
- swsn-1: (allele) WBPaper00004350; (RNAi) WBPaper00024497; (RNAi) WBPaper00024320; 1 more
- chp-1: (RNAi) WBPaper00006395; (RNAi) WBPaper00003759
- arf-1 (ADP-ribosylation factor 1-like 2): (RNAi) WBPaper00005654; (RNAi) WBPaper00024497
- vbh-1: (RNAi) WBPaper00031057
- zfp-1 (Zinc finger protein zfp-1): (RNAi) WBPaper00006395; (RNAi) WBPaper00027634
- F19B6.1: (RNAi) WBPaper00024497
- sig-7: (RNAi) WBPaper00029258
- moa-2: (RNAi) WBPaper00029258
- mdt-18: (RNAi) WBPaper00004402; (RNAi) WBPaper00006395
- tin-10: (RNAi) WBPaper00024877
- peb-1 (FLYWCH-type zinc finger-containing protein peb-1): (RNAi) WBPaper00006395
- baf-1: (RNAi) WBPaper00029258
- eif-3.F: (RNAi) WBPaper00024497
- cyb-3: (RNAi) WBPaper00024497
- Y116A8C.50: (RNAi) WBPaper00005654
- capg-2: (allele) WBPaper00032450; (RNAi) WBPaper00005654; (RNAi) WBPaper00024497
- hlh-2: (RNAi) WBPaper00005654; (RNAi) WBPaper00029258
- B0001.7 (Movement protein): (RNAi) WBPaper00025054
- npr-34: (RNAi) WBPaper00024497
- vab-10 (Calponin-homology (CH) domain-containing protein;GAR domain-containing protein;Microtubule-actin cross-linking factor 1;Nesprin-1;Spectrin beta chain): (RNAi) WBPaper00006395; (RNAi) WBPaper00040284
- his-1: (RNAi) WBPaper00029258
- K07C5.10: (RNAi) WBPaper00024497
- timm-23 (Mitochondrial import inner membrane translocase subunit TIM23): (RNAi) WBPaper00024497
- tra-1: (RNAi) WBPaper00006395
- exo-3: (allele) WBPaper00055664
- R144.18: (RNAi) WBPaper00029258
- Y24D9A.9: (RNAi) WBPaper00005654
- dsb-3: (RNAi) WBPaper00006395
- rpl-36A: (RNAi) WBPaper00024497
- scc-1: (RNAi) WBPaper00006395; (RNAi) WBPaper00024497; (RNAi) WBPaper00005937
- sec-8: (RNAi) WBPaper00006395; (RNAi) WBPaper00029258
- unc-59: (RNAi) WBPaper00006395; (RNAi) WBPaper00004453; (RNAi) WBPaper00029258; 1 more
- gei-4: (RNAi) WBPaper00005654; (RNAi) WBPaper00024497
- usp-39: (RNAi) WBPaper00024497; (RNAi) WBPaper00029258
- let-526: (RNAi) WBPaper00006395; (RNAi) WBPaper00024320; (RNAi) WBPaper00029258
- pab-1 (Polyadenylate-binding protein): (RNAi) WBPaper00024924; (RNAi) WBPaper00024364; (RNAi) WBPaper00029258
- C46A5.4: (RNAi) WBPaper00006395
- ent-2: (RNAi) WBPaper00024337
- gon-14: (RNAi) WBPaper00005654; (RNAi) WBPaper00006395; (RNAi) WBPaper00024213; 1 more
- gop-2: (RNAi) WBPaper00006395
- gfi-2: (RNAi) WBPaper00029258
- rpa-2: (RNAi) WBPaper00006395
- lag-1: (RNAi) WBPaper00024497; (RNAi) WBPaper00053212
- rfl-1: (allele) WBPaper00033469
- cdc-42: (RNAi) WBPaper00024497
- F27C1.3: (RNAi) WBPaper00024497
- scav-3: (RNAi) WBPaper00024497
- mig-22: (RNAi) WBPaper00006395
- rsp-3: (RNAi) WBPaper00029258
- hrpa-1 (Heterogeneous nuclear ribonucleoprotein A1): (RNAi) WBPaper00029258
- swsn-7: (RNAi) WBPaper00005654
- let-346: (allele) WBPaper00001474
- eif-2beta: (RNAi) WBPaper00005654
- his-38: (RNAi) WBPaper00006395
- K08E3.11: (RNAi) WBPaper00024497; (RNAi) WBPaper00029258
- smg-4 (UPF3 domain-containing protein): (allele) WB:WBVar00088765
- hsr-9: (RNAi) WBPaper00029258
- ncbp-2: (RNAi) WBPaper00004402; (RNAi) WBPaper00029258
- ddb-1: (allele) WB:WBVar00250734; (RNAi) WBPaper00028868
- teg-4: (RNAi) WBPaper00004402; (RNAi) WBPaper00029258
- emb-30: (RNAi) WBPaper00006395
- T06E6.1: (RNAi) WBPaper00005599
- vha-3: (RNAi) WBPaper00024497
- rnp-6: (RNAi) WBPaper00024497; (RNAi) WBPaper00029258
- mig-15: (allele) WBPaper00006110; (RNAi) WBPaper00006395
- lin-40: (allele) WBPaper00001474; (allele) WBPaper00004174; (RNAi) WBPaper00006395; 1 more
- mcd-1: (RNAi) WBPaper00029258
- syx-5 (Putative syntaxin-5): (RNAi) WBPaper00029258
- ina-1: (RNAi) WBPaper00006395; (RNAi) WBPaper00035117
- ref-2 (Zinc finger transcription factor ref-2): (RNAi) WBPaper00006395
- csn-4: (RNAi) WBPaper00029258
- elc-1: (RNAi) WBPaper00026616
- rbm-22: (RNAi) WBPaper00029258
- F25H2.4: (RNAi) WBPaper00006395
- F53F4.11: (RNAi) WBPaper00024497
- ints-1: (RNAi) WBPaper00004402; (RNAi) WBPaper00006395
- osm-11: (allele) WBPaper00032102; (RNAi) WBPaper00029258
- pha-4: (RNAi) WBPaper00029258
- pas-3: (RNAi) WBPaper00024497
- npp-11: (RNAi) WBPaper00006395
- nfyc-1 (Nuclear transcription factor Y subunit nfyc-1): (RNAi) WBPaper00006395
- nprt-1: (RNAi) WBPaper00029258
- cacn-1: (RNAi) WBPaper00024497; (RNAi) WBPaper00029258
- guk-1: (RNAi) WBPaper00006395
- lin-25: (allele) WBPaper00000762
- egl-19: (RNAi) WBPaper00006395
- sna-3: (RNAi) WBPaper00024497
- smg-3: (allele) WB:WBVar00088766
- spt-5: (RNAi) WBPaper00024497
- clpf-1: (RNAi) WBPaper00029258
- pri-1: (RNAi) WBPaper00029258
- F37A4.6: (RNAi) WBPaper00029258
- snpc-4: (RNAi) WBPaper00024497; (RNAi) WBPaper00029258
- his-65: (RNAi) WBPaper00029258
- Y111B2A.36: (RNAi) WBPaper00031057
- unc-15: (RNAi) WBPaper00040284
- rpl-38: (RNAi) WBPaper00029258
- F45G2.8: (RNAi) WBPaper00029258
- bud-31: (RNAi) WBPaper00024497
